chemical compound accumulation: increased (2-oxobutanoate)
Saccharomyces cerevisiae S288C, Saccharomyces Genome Database phenotype annotations

Parent terms: is a chemical compound accumulation: increased

Genes whose perturbation gives this phenotype (2):
- CYS3 (cystathionine gamma-lyase CYS3): null, classical genetics PMID:33502852
- LEU2 (3-isopropylmalate dehydrogenase): null, classical genetics PMID:33502852
